Organism: Homo sapiens
Source: ChEA3 tissue library, osteoblast
Content: genes co-expressed with the factor in samples of this tissue

Co-expressed genes (299):
RGL3 SOD3 SIM1 CFAP126 MASP1 ALDH1A1 RP11-78F17.3 TCIM AC114755.3 RIPOR3 OSR2 RASL11A ADH1B EPHB6 BRINP2 BHLHE22 ZNF519P3 ADM F10 CRABP1 IRAK3 TTTY25P TBX4 TWIST2 HLA-H
ISL2 TRANK1 APCDD1 MEIS1 RAB3D FOXF2 CD79B HCG4P11 CYP7B1 CHRDL1 OR7E4P NYNRIN MBL1P ADH1A ACVRL1 FOXF1 TBX5 APOD DKK1 REXO1L2P S1PR3 CSF1 ECE1 SALL1 OLFM4
CHRM2 SAA2-SAA4 MAB21L1 ARID3A CLDN7 IRS2 RASL11B PLEKHA6 STRA6 PTK2B ALDH3B1 SYPL2 GLDN SOCS1 PISD GPRC5B POM121L7P ADAM33 PRSS59P RARRES1 PDZK1IP1 BMP4 SERPING1 C1RL SOD2
ADCY3 CAPN3 SERINC2 SNX19P2 TNFAIP2 PRIMA1 OSBPL5 TLE1 CBX7 ADGRD1 OR7D4 CLU DPT JAK3 LMTK3 CLIC6 CEBPB LINC02572 FBLN2 CIMAP1B TNFSF13B MAP3K12 LPIN3 DAB1 STOM
CNNM1 COL7A1 TMEM140 HSD11B1 EIF4BP2 SORBS1 ADRA1B WNT2 OTULINL C3 CEBPD CRTC1 TBKBP1 ASTN1 PGM5 SLC26A6 ENGASE MYLKP1 YPEL4 GRIA1 LDB1 SFRP1 FBLN1 STEAP2 RP3-509I19.1
CYP19A1 OR13C2 RP11-589F5.4 GRK5 TNFRSF14 EDNRB SHC3 SLC10A6 C1QTNF1 OAF SLC39A8 KRT38 GJD3 ANO4 CLDN23 ARAP1 XPC C1R POM121L9P GGTLC2 HOXC13 KCNQ3 SAA2 POU2AF3 RP11-111F16.2
APBB1IP EIF4A2P3 SECTM1 KRT8P48 PITX1 FAM167B ACBD4 MARCHF10 RBMS1P1 EHD3 GDPD5 STAT5B PDK4 CPXM2 OBSL1 RP11-396M11.1 RP11-231C18.3 RP11-15E1.6 PRKG2 CFD CHKB-CPT1B MBL3P KANK1 PSG9 TMT1A
NFATC4 C1S KCNIP2 PCDH8 TBX3 TDRD10 EEPD1 CBLN3 PNPLA2 RASL12 TCIRG1 PKD1L2 GLUL PGM5P4 OSR1 CD248 HOXD12 CTD-2545G14.7 ARHGEF25 PIK3R1 CEMIP CP CD7 LY75-CD302 AC023274.6
AVIL ROM1 ZFP36 TYMP UNC93B2 HOXC11 GPR153 RP11-353H3.1 OPRL1 ATG16L2 SAFB2 POM121L1P MAOA ZBTB16 SLC16A5 POM121L3P IL15RA SHOX ADGRA2 SIX5 IRF2BPL ADCY4 ATXN7L2 RBPMS RGCC
GRAMD1A IRX2-DT CD1D TAPBP PRRT1 FTH1P3 ACKR4 AADACL4 TNFSF12 TNFSF14 LGALS9 GRN HCG4P7 GGT7 RP11-44N12.4 NYAP1 ELF3 C1QTNF7 LYPD3 AC018738.2 AGTRAP ALG1L3P CHST7 SYNGAP1 ADHFE1
GALNT15 MTMR9LP THNSL2 OR10Q1 ZBTB7A DAPK2 CLUHP1 CTD-2230M5.3 DEFB129 KRTAP13-6P MED15P4 NDUFA5P8 RP11-715L17.1 RPL7AP12 TIMM17BP1 TRIM51DP FRAS1 SERPINH1P1 SNCAIP SLC40A1 S1PR2 AC011295.1 WASH7P TMEM79 RP11-104C4.4
MTATP6P13 SHROOM3 RP1-4G17.5 TMEM94 TMOD1 XXBAC-BPG246D15.9 DENND2D HPSE2 PTCH1 MAGEC2 PSG3 CPT1C RARRES2 MGAT1 PCDH8P1 DGAT2 NDN TRABD2A SBNO2 TTC7A UCN CYP24A1 CLDN11 POR

Transcription factor: SHOX2 (SHOX homeobox 2)
